Organism: Rattus norvegicus
Source: Rat Genome Database disease ontology annotations
Evidence codes: ISO sequence orthology

Genes annotated directly (1):
- Runx1 (RUNX family transcription factor 1): ISO PMID:29747153

Disease: colon signet ring adenocarcinoma
Identifier: DOID:3033
Synonyms: colonic signet ring adenocarcinoma
Parent terms: is a colon adenocarcinoma; is a signet ring cell adenocarcinoma
